Organism: Caenorhabditis elegans
Source: Alliance of Genome Resources disease annotations
Evidence codes: IEA electronic annotation

Associated genes (1):
- ceh-54 (Homeobox domain-containing protein): implicated via orthology, IEA based on Hesx1 (Mmu)

Further genes annotated to more specific terms (2):
nfi-1, vab-3

Disease: septooptic dysplasia
A syndrome characterized by the classical triad of optic nerve hypoplasia, pituitary gland hypoplasia and midline brain defects that has material basis in heterozygous, homozygous, or compound heterozygous mutation in the homeobox gene HESX1 on chromosome 3p14.
Identifier: DOID:0060857
Synonyms: De Morsier syndrome; septo-optic dysplasia; septooptic dysplasias; septo-optic dysplasia sequence; septo optic dysplasia with growth hormone deficiency; SOD
Parent terms: is a autosomal genetic disease; is a syndrome; is a Nervous System Malformations
Child terms with annotated genes: Marshall-Smith syndrome (1); bilateral optic nerve hypoplasia (1)
